# prion disease

Organism: Caenorhabditis elegans
Source: Alliance of Genome Resources disease annotations
Evidence codes: IEA electronic annotation

A brain disease that is characterized by brain damage resulting from the abnormal folding, clumping and accumulation of cellular proteins in the brain induced by prion proteins.

Associated genes (3):
- sod-5 (Superoxide dismutase): implicated via orthology, IEA based on SOD1 (Hsa)
- usp-14 (Ubiquitin carboxyl-terminal hydrolase 14): implicated via orthology, IEA based on UBP6 (Sce)
- sod-1 (Superoxide dismutase): implicated via orthology, IEA based on SOD1 (Hsa)

Further genes annotated to more specific terms (9):
srp-8, unc-64, ftt-2, C29E4.10, F35A5.1, gcy-36, par-5, Y38E10A.8, gcy-34

Identifier: DOID:649
Synonyms: Prion-Associated Disorders; prion disease pathway; prion diseases; Prion Induced Disorder; Prion-Induced Disorders; Prion Protein Disease
Parent terms: is a neurodegenerative disease; is a Central Nervous System Infections; is a brain disease
Child terms with annotated genes: Creutzfeldt-Jakob disease (9)
